Transcription factor: TBX5 (T-box transcription factor 5)
Species: Homo sapiens
Database: ChEA3 tissue library, liver
Content: genes co-expressed with the factor in samples of this tissue

Co-expressed genes (300):
CHN1, PCDH18, LPAR1, FOXF1, PDE5A, ANO4, TRHDE, SMIM43, FOXD1, NALF1, CHRM2, MAP1A, TPM2, PIANP, PPM1AP1, FOXL1, TBX2, RP11-404P21.8, TMEM35A, HIC1, GALNT5, FRMD6, TWIST2, CLIP3, DKK3,
FMN2, GLT8D2, CAMK1G, CD44, UCHL1, GREM1, CEND1, COL1A1, PLPPR4, LRRN4CL, LRRC17, SYT11, EHD2, TWSG1, LOXL1, CTHRC1, HOXB5, PAMR1, AK5, CSDC2, SFRP1, PXDN, TIMP2, CORO2B, NTM,
MARCHF4, C14orf132, RGMB, LGALS1, ACTG2, RTN4, LTBP2, SMAD3, LTBP1, GLI2, SOCS5, ADGRA2, PEA15, CACNG7, FZD7, TSHZ3, F2R, PRSS12, MYLK, DNAI3, PGM5P4, BDKRB2, CDK15, CKAP4, SEPTIN11,
MYL9, FAP, EPHB2, GJA3, WNT5B, TNFRSF19, ALDH1L2, ADAMTSL1, PARVA, TSPAN5, TRIM62, F2RL2, GAS6, TAGLN, PALLD, GPX8, EFEMP2, EDIL3, MAMDC2, AL022397.1, BDNF, EMILIN1, C11orf87, SYNC, KCNK2,
COL12A1, ABCC1, SHC3, FMN1, TMEM237, TUBA1A, TRBV5-8, CDKN1A, COL6A1, PCDHGC3, DDR2, ADAM19, PCDHGA11, ARID5B, PLCB4, FZD2, GDF5, ITGB1, SV2A, SHANK1, SCARA3, NES, CPT1C, TRPA1, KIRREL1,
TMTC1, NID2, ITGA2, ZNF469, INA, PAPPA, SEMA3A, FZD6, UACA, APCDD1L, ATP6V0CP3, RNF112, WLS, EYA4, CALU, MDGA1, TENM4, CBARP, LAYN, COL5A2, COL16A1, NXPE3, ARMC9, SIX1, PCDHGA12,
TNFRSF11B, AC006987.4, TAGLN3, PCDHGB5, MXRA8, NUDT11, CACNA2D1, PRKCA, RP11-579D7.8, SEMA7A, BDKRB1, REEP2, FJX1, TCEAL7, TRAM2, VASN, PRDM8, CDH13, PYGO1, CLEC11A, NRP2, SH3PXD2A, ANXA5, RXFP3, FGF2,
GLIS1, DACH2, TMEFF2, NIPAL3, PCDHGB7, MRGPRF, CREB3L1, IL11, RPL7AP28, PCDHGA4, MTCL3, SGIP1, ETV5, GNA12, FAIM2, CNTNAP1, CLUHP10, COL1A2, LOXL2, PKD2, HOXA5, RGS20, GPR176, ADGRB2, GPSM1,
ANGPTL2, CASS4, P3H3, AC008522.1, RBFOX2, TMEM240, DZIP1, NRK, ATP6V1G2, HOXB2, FGF5, NFIX, CSPG4, AXL, CAVIN3, HOXB6, SIX4, SCN9A, KITLG, TMEM158, SGCB, CTB-14A14.2, PCDHGB3, SLC39A13, LCE2A,
CAVIN4, CTF1, SNCB, RP11-598D12.4, MEX3B, MXRA7, DBIL5P, CAVIN1, DSEL, DACT1, CD248, GLI1, S1PR3, LAMA2, UQCRFS1P2, CORIN, HSPB6, SPARC, HMGN2P3, HRH1, FSTL1, ARMCX2, MAP4, SCARF2, RP11-989E6.13,
MICAL2, TMEM184B, ADAM9, NGF, VAT1L, ARHGEF17, ARHGAP23, TMEM244, MYLKP1, PRSS35, DSE, GEM, HMGA1P1, DCTN1, EVA1B, SEPTIN2, NRP1, DACT3, SVIL, DIRAS1, SYDE1, RAI14, TCF21, FBXL7, NAV1,
CLIC4, SNX30, KIAA0408, PCDHGA7, AC006987.6, SLC6A15, USP46, TPBG, IGFBP6, SMURF2, MYH9, FKBP10, TUSC3, SKI, ACTR3P2, ADAMTS14, PAFAH1B1, CNIH2, AFAP1, ZEB1, SACS, PCDHGB4, NCS1, AC026369.1, GS1-184P14.2
